# PXDN

Organism: Homo sapiens
Source: miEAA, NPInter mature

microRNAs (21):
- hsa-miR-103a-2-5p
- hsa-miR-10a-3p
- hsa-miR-10b-3p
- hsa-miR-1306-3p
- hsa-miR-185-3p
- hsa-miR-192-3p
- hsa-miR-205-5p
- hsa-miR-214-5p
- hsa-miR-215-5p
- hsa-miR-22-3p
- hsa-miR-27b-3p
- hsa-miR-29a-5p
- hsa-miR-29b-2-5p
- hsa-miR-324-3p
- hsa-miR-34a-3p
- hsa-miR-3681-3p
- hsa-miR-370-3p
- hsa-miR-455-3p
- hsa-miR-485-3p
- hsa-miR-506-3p
- hsa-miR-6893-3p
